Organism: Homo sapiens
Source: DISEASES (Jensen lab), experiments channel; confidence from 1 to 5

Genes annotated directly: confidence 2, TIGA (4):
- DDX39B (DExD-box helicase 39B)
- HLA-B (major histocompatibility complex, class I, B)
- MCCD1 (mitochondrial coiled-coil domain 1)
- MICB (MHC class I polypeptide-related sequence B)

Genes annotated directly: confidence 1, TIGA (8):
- ICOS (inducible T cell costimulator)
- ZBTB10 (zinc finger and BTB domain containing 10)
- RELCH (RAB11 binding and LisH domain, coiled-coil and HEAT repeat containing)
- HLA-DRB5 (major histocompatibility complex, class II, DR beta 5)
- CTLA4 (cytotoxic T-lymphocyte associated protein 4)
- TNFRSF11A (TNF receptor superfamily member 11a)
- HLA-DRB1 (major histocompatibility complex, class II, DR beta 1)
- HLA-DQA1 (major histocompatibility complex, class II, DQ alpha 1)

Term: myasthenia gravis
An autoimmune disease of the nervous system that has material basis in antibodies to acetylcholine receptors at the neuromuscular junction, has symptom ptosis, has symptom diplopia, has symptom dysphagia, has symptom dysarthria, has symptom muscle weakness and has symptom shortness of breath.
Identifier: DOID:437
Synonyms: generalized myasthenia gravis
Parent terms: is a autoimmune disease of musculoskeletal system; is a autoimmune disease of peripheral nervous system; is a neuromuscular junction disease
